Organism: Homo sapiens
Source: Harmonizome dataset GO Biological Process Annotations 2023
Set type: biological process
Association: gene-biological process associations from curated gene annotations
Measurement: association by literature curation

Genes (34):
- BTK (Bruton tyrosine kinase)
- CARD8 (caspase recruitment domain family member 8)
- CD36 (CD36 molecule (CD36 blood group))
- CPTP (ceramide-1-phosphate transfer protein)
- CSNK1A1 (casein kinase 1 alpha 1)
- DDX3X (DEAD-box helicase 3 X-linked)
- DEPDC1B (DEP domain containing 1B)
- DHX33 (DEAH-box helicase 33)
- EIF2AK2 (eukaryotic translation initiation factor 2 alpha kinase 2)
- FBXL2 (F-box and leucine rich repeat protein 2)
- GBP5 (guanylate binding protein 5)
- HSPA8 (heat shock protein family A (Hsp70) member 8)
- IRGM (immunity related GTPase M)
- MAPK8 (mitogen-activated protein kinase 8)
- MARK4 (microtubule affinity regulating kinase 4)
- MAVS (mitochondrial antiviral signaling protein)
- MEFV (MEFV innate immunity regulator, pyrin)
- MYD88 (MYD88 innate immune signal transduction adaptor)
- NEK7 (NIMA related kinase 7)
- NLRC3 (NLR family CARD domain containing 3)
- NLRP2B (NLR family pyrin domain containing 2B)
- PLCG2 (phospholipase C gamma 2)
- PPP2CA (protein phosphatase 2 catalytic subunit alpha)
- PRKD1 (protein kinase D1)
- PTPN22 (protein tyrosine phosphatase non-receptor type 22)
- PYDC1 (pyrin domain containing 1)
- PYDC2 (pyrin domain containing 2)
- STMP1 (short transmembrane mitochondrial protein 1)
- TLR4 (toll like receptor 4)
- TLR6 (toll like receptor 6)
- TREM2 (triggering receptor expressed on myeloid cells 2)
- TRIM31 (tripartite motif containing 31)
- USP50 (ubiquitin specific peptidase 50)
- ZDHHC12 (zDHHC palmitoyltransferase 12)

Gene list: regulation of NLRP3 inflammasome complex assembly
Any process that modulates the frequency, rate or extent of NLRP3 inflammasome complex assembly. (Gene Ontology, GO_1900225)
Link: http://amigo.geneontology.org/amigo/term/GO_1900225
